microRNA set: regulation of ribonuclease activity
Species: Homo sapiens
Database: miEAA, miRPathDB GO Biological process mature

microRNAs (2):
hsa-miR-144-3p, hsa-miR-4428
